# acromelic frontonasal dysostosis

Organism: Homo sapiens
Source: GenCC gene-disease validity submissions

Genes (1):
- ZSWIM6 (zinc finger SWIM-type containing 6): definitive (autosomal dominant, ClinGen) PMID:25105228 PMID:26706854; strong (autosomal dominant, Labcorp Genetics (formerly Invitae)) PMID:25105228 PMID:26706854; supportive (autosomal dominant, Orphanet) PMID:25105228; strong (autosomal dominant, G2P) PMID:25105228; 1 more

Identifier: MONDO:0011359
